Relations of Homo sapiens VDAC1P1 in curated interaction databases, through Pathway Commons

VDAC1P1 interacts with EWSR1 (BioGRID) [PMID 24999758].